Organism: Homo sapiens
Source: GenCC gene-disease validity submissions

Genes (1):
- GTPBP1 (GTP binding protein 1): moderate (autosomal recessive, G2P) PMID:38118446; strong (autosomal recessive, PanelApp Australia) PMID:38118446

Disease: neurodevelopmental disorder with characteristic facial and ectodermal features and tetraparesis 1
Identifier: MONDO:0975745
